# negative regulation of focal adhesion assembly

Organism: Xenopus tropicalis
Source: Gene Ontology annotations
Aspect: biological process
Evidence codes: IBA biological aspect of ancestor; IEA electronic annotation

Any process that stops, prevents, or reduces the frequency, rate or extent of focal adhesion assembly, the establishment and maturation of focal adhesions.

Genes annotated directly (1):
- itgb1bp1 (integrin subunit beta 1 binding protein 1): acts upstream of or within, IEA | involved in, IBA

Identifier: GO:0051895
Synonyms: down regulation of focal adhesion formation; down-regulation of focal adhesion formation; downregulation of focal adhesion formation
Parent terms: is a negative regulation of cell-matrix adhesion; is a regulation of focal adhesion assembly; is a negative regulation of cell-substrate junction organization; is a negative regulation of cell junction assembly
Regulates: negatively regulates focal adhesion assembly
